NOD signaling pathway
Homo sapiens, Enrichr library BioPlanet 2019

Set type: genes taking part in a curated pathway
Resource: https://tripod.nih.gov/bioplanet/

Genes (85):
- AAMP (angio associated migratory cell protein)
- ACAP1 (ArfGAP with coiled-coil, ankyrin repeat and PH domains 1)
- AIM2 (absent in melanoma 2)
- BIRC2 (baculoviral IAP repeat containing 2)
- BIRC3 (baculoviral IAP repeat containing 3)
- CARD18 (caspase recruitment domain family member 18)
- CARD6 (caspase recruitment domain family member 6)
- CARD8 (caspase recruitment domain family member 8)
- CARD9 (caspase recruitment domain family member 9)
- CASP1 (caspase 1)
- CASP2 (caspase 2)
- CASP4 (caspase 4)
- CASP5 (caspase 5)
- CASP7 (caspase 7)
- CASP8 (caspase 8)
- CASP9 (caspase 9)
- CCL11 (C-C motif chemokine ligand 11)
- CCL13 (C-C motif chemokine ligand 13)
- CCL2 (C-C motif chemokine ligand 2)
- CCL5 (C-C motif chemokine ligand 5)
- CCL7 (C-C motif chemokine ligand 7)
- CCL8 (C-C motif chemokine ligand 8)
- CHUK (component of inhibitor of nuclear factor kappa B kinase complex)
- COPS6 (COP9 signalosome subunit 6)
- CXCL1 (C-X-C motif chemokine ligand 1)
- CXCL2 (C-X-C motif chemokine ligand 2)
- CXCL8 (C-X-C motif chemokine ligand 8)
- CYLD (CYLD lysine 63 deubiquitinase)
- DUOX2 (dual oxidase 2)
- ERBIN (erbb2 interacting protein)
- HSP90AA1 (heat shock protein 90 alpha family class A member 1)
- HSP90AB1 (heat shock protein 90 alpha family class B member 1)
- HSP90B1 (heat shock protein 90 beta family member 1)
- IKBKB (inhibitor of nuclear factor kappa B kinase subunit beta)
- IKBKG (inhibitor of nuclear factor kappa B kinase regulatory subunit gamma)
- IL18 (interleukin 18)
- IL1B (interleukin 1 beta)
- IL6 (interleukin 6)
- IRAK1 (interleukin 1 receptor associated kinase 1)
- IRAK2 (interleukin 1 receptor associated kinase 2)
- ITCH (itchy E3 ubiquitin protein ligase)
- MAP2K6 (mitogen-activated protein kinase kinase 6)
- MAP3K7 (mitogen-activated protein kinase kinase kinase 7)
- MAPK1 (mitogen-activated protein kinase 1)
- MAPK10 (mitogen-activated protein kinase 10)
- MAPK11 (mitogen-activated protein kinase 11)
- MAPK12 (mitogen-activated protein kinase 12)
- MAPK13 (mitogen-activated protein kinase 13)
- MAPK14 (mitogen-activated protein kinase 14)
- MAPK3 (mitogen-activated protein kinase 3)
- MAPK8 (mitogen-activated protein kinase 8)
- MAPK9 (mitogen-activated protein kinase 9)
- MEFV (MEFV innate immunity regulator, pyrin)
- NAIP (NLR family apoptosis inhibitory protein)
- NFKB1 (nuclear factor kappa B subunit 1)
- NFKBIA (NFKB inhibitor alpha)
- NFKBIB (NFKB inhibitor beta)
- NLRC4 (NLR family CARD domain containing 4)
- NLRP1 (NLR family pyrin domain containing 1)
- NLRP10 (NLR family pyrin domain containing 10)
- NLRP12 (NLR family pyrin domain containing 12)
- NLRP2 (NLR family pyrin domain containing 2)
- NLRP3 (NLR family pyrin domain containing 3)
- NLRP4 (NLR family pyrin domain containing 4)
- NLRP7 (NLR family pyrin domain containing 7)
- NOD1 (nucleotide binding oligomerization domain containing 1)
- NOD2 (nucleotide binding oligomerization domain containing 2)
- PRDM1 (PR/SET domain 1)
- PSTPIP1 (proline-serine-threonine phosphatase interacting protein 1)
- PYCARD (PYD and CARD domain containing)
- PYDC1 (pyrin domain containing 1)
- RAC1 (Rac family small GTPase 1)
- RELA (RELA proto-oncogene, NF-kB subunit)
- RIPK2 (receptor interacting serine/threonine kinase 2)
- SUGT1 (SGT1 assembly cochaperone of MIS12 kinetochore complex)
- TAB1 (TGF-beta activated kinase 1 (MAP3K7) binding protein 1)
- TAB2 (TGF-beta activated kinase 1 (MAP3K7) binding protein 2)
- TAB3 (TGF-beta activated kinase 1 (MAP3K7) binding protein 3)
- TNF (tumor necrosis factor)
- TNFAIP3 (TNF alpha induced protein 3)
- TRAF6 (TNF receptor associated factor 6)
- TRIP6 (thyroid hormone receptor interactor 6)
- UBE2N (ubiquitin conjugating enzyme E2 N)
- UBE2V1 (ubiquitin conjugating enzyme E2 V1)
- XIAP (X-linked inhibitor of apoptosis)
